Organism: Homo sapiens
Source: Harmonizome dataset GeneSigDB Published Gene Signatures
Set type: PubMedID
Association: gene-PubMedID associations by PubMedID of publication reporting gene signature
Measurement: association by data aggregation

Genes (145):
- ACP1 (acid phosphatase 1)
- ACTA2 (actin alpha 2, smooth muscle)
- ADAM12 (ADAM metallopeptidase domain 12)
- ADAMTS1 (ADAM metallopeptidase with thrombospondin type 1 motif 1)
- ADD1 (adducin 1)
- AK4 (adenylate kinase 4)
- AKAP12 (A-kinase anchoring protein 12)
- AKT3 (AKT serine/threonine kinase 3)
- AMPD3 (adenosine monophosphate deaminase 3)
- ANKH (ANKH inorganic pyrophosphate transport regulator)
- ANKRD1 (ankyrin repeat domain 1)
- ANKRD10 (ankyrin repeat domain 10)
- APBB1 (amyloid beta precursor protein binding family B member 1)
- APOB (apolipoprotein B)
- ARID5B (AT-rich interaction domain 5B)
- ARMCX1 (armadillo repeat containing X-linked 1)
- ATP6V1B1 (ATPase H+ transporting V1 subunit B1)
- ATRX (ATRX chromatin remodeler)
- CALHM2 (calcium homeostasis modulator family member 2)
- CAVIN3 (caveolae associated protein 3)
- CCN2 (cellular communication network factor 2)
- CCNI (cyclin I)
- CD59 (CD59 molecule (CD59 blood group))
- CDH11 (cadherin 11)
- CDKN1A (cyclin dependent kinase inhibitor 1A)
- CEACAM1 (CEA cell adhesion molecule 1)
- CLDN1 (claudin 1)
- CLDN11 (claudin 11)
- COL4A2 (collagen type IV alpha 2 chain)
- COL6A1 (collagen type VI alpha 1 chain)
- COL6A2 (collagen type VI alpha 2 chain)
- CORO1C (coronin 1C)
- COX20 (cytochrome c oxidase assembly factor COX20)
- CTNND2 (catenin delta 2)
- CTSB (cathepsin B)
- CYGB (cytoglobin)
- CYP2A6 (cytochrome P450 family 2 subfamily A member 6)
- CYP3A5 (cytochrome P450 family 3 subfamily A member 5)
- DAPK1 (death associated protein kinase 1)
- DEPP1 (DEPP autophagy regulator 1)
- DFFA (DNA fragmentation factor subunit alpha)
- DIO2 (iodothyronine deiodinase 2)
- DLK1 (delta like non-canonical Notch ligand 1)
- ELOA (elongin A)
- EVI5 (ecotropic viral integration site 5)
- F2 (coagulation factor II, thrombin)
- F2R (coagulation factor II thrombin receptor)
- FARP1 (FERM, ARH/RhoGEF and pleckstrin domain protein 1)
- FN1 (fibronectin 1)
- FOXP1 (forkhead box P1)
- FUBP1 (far upstream element binding protein 1)
- GALK2 (galactokinase 2)
- GPC3 (glypican 3)
- GPNMB (glycoprotein nmb)
- GPX3 (glutathione peroxidase 3)
- GSTM3 (glutathione S-transferase mu 3)
- HLA-A (major histocompatibility complex, class I, A)
- HLA-DOA (major histocompatibility complex, class II, DO alpha)
- HLA-DQB1 (major histocompatibility complex, class II, DQ beta 1)
- HLF (HLF transcription factor, PAR bZIP family member)
- HSPG2 (heparan sulfate proteoglycan 2)
- IGFBP7 (insulin like growth factor binding protein 7)
- INSR (insulin receptor)
- IRS1 (insulin receptor substrate 1)
- JAG1 (jagged canonical Notch ligand 1)
- JMY (junction mediating and regulatory protein, p53 cofactor)
- KIF13B (kinesin family member 13B)
- KRT15 (keratin 15)
- KRT5 (keratin 5)
- KRT6B (keratin 6B)
- LAP3 (leucine aminopeptidase 3)
- LBH (LBH regulator of Wnt signaling pathway)
- LIG4 (DNA ligase 4)
- LMTK2 (lemur tail kinase 2)
- LOXL1 (lysyl oxidase like 1)
- LPL (lipoprotein lipase)
- LRP1 (LDL receptor related protein 1)
- LTBP2 (latent transforming growth factor beta binding protein 2)
- MACF1 (microtubule actin crosslinking factor 1)
- MAFB (MAF bZIP transcription factor B)
- MAL (mal, T cell differentiation protein (MAL blood group))
- MCAM (melanoma cell adhesion molecule)
- MGP (matrix Gla protein)
- MMP2 (matrix metallopeptidase 2)
- MMP7 (matrix metallopeptidase 7)
- MUM1
- MYLK (myosin light chain kinase)
- NPAS2 (neuronal PAS domain protein 2)
- NR3C1 (nuclear receptor subfamily 3 group C member 1)
- NRDC (nardilysin convertase)
- NRP2 (neuropilin 2)
- NSD2 (nuclear receptor binding SET domain protein 2)
- OGA (O-GlcNAcase)
- PARVA (parvin alpha)
- PDK4 (pyruvate dehydrogenase kinase 4)
- PEX12 (peroxisomal biogenesis factor 12)
- PHC3 (polyhomeotic homolog 3)
- PHKG1 (phosphorylase kinase catalytic subunit gamma 1)
- PIGR (polymeric immunoglobulin receptor)
- PIK3CD (phosphatidylinositol-4,5-bisphosphate 3-kinase catalytic subunit delta)
- PIK3IP1 (phosphoinositide-3-kinase interacting protein 1)
- PIP5K1B (phosphatidylinositol-4-phosphate 5-kinase type 1 beta)
- PLEKHA5 (pleckstrin homology domain containing A5)
- PMP22 (peripheral myelin protein 22)
- POLR2J2 (RNA polymerase II subunit J2)
- PROS1 (protein S)
- PTPN21 (protein tyrosine phosphatase non-receptor type 21)
- RAB30 (RAB30, member RAS oncogene family)
- RAPH1 (Ras association (RalGDS/AF-6) and pleckstrin homology domains 1)
- RBP4 (retinol binding protein 4)
- RNASE1 (ribonuclease A family member 1, pancreatic)
- RTN4 (reticulon 4)
- RUFY3 (RUN and FYVE domain containing 3)
- RUNX1 (RUNX family transcription factor 1)
- S1PR1 (sphingosine-1-phosphate receptor 1)
- SBSPON (somatomedin B and thrombospondin type 1 domain containing)
- SCGB2A2 (secretoglobin family 2A member 2)
- SERPINA3 (serpin family A member 3)
- SERPING1 (serpin family G member 1)
- SFTPC (surfactant protein C)
- SFXN1 (sideroflexin 1)
- SMURF2 (SMAD specific E3 ubiquitin protein ligase 2)
- SPARC (secreted protein acidic and cysteine rich)
- SSPN (sarcospan)
- STAT5A (signal transducer and activator of transcription 5A)
- SYNJ2 (synaptojanin 2)
- SYTL2 (synaptotagmin like 2)
- TBX3 (T-box transcription factor 3)
- TCF7 (transcription factor 7)
- TGFBR2 (transforming growth factor beta receptor 2)
- TGM2 (transglutaminase 2)
- TNC (tenascin C)
- TRIM13 (tripartite motif containing 13)
- TRIM22 (tripartite motif containing 22)
- TRIP12 (thyroid hormone receptor interactor 12)
- TXNIP (thioredoxin interacting protein)
- UBXN2A (UBX domain protein 2A)
- UNC5CL (unc-5 family C-terminal like)
- VIM (vimentin)
- VMP1 (vacuole membrane protein 1)
- WSB1 (WD repeat and SOCS box containing 1)
- YARS1 (tyrosyl-tRNA synthetase 1)
- ZNF160 (zinc finger protein 160)
- ZNF292 (zinc finger protein 292)
- ZNF608 (zinc finger protein 608)

Gene list: 15260889-TableS2b
Study: PMID:15260889
Link: http://genesigdb.org/genesigdb/signaturedetail.jsp?signatureId=15260889-TableS2b
